# Venezuelan equine encephalomyelitis

Organism: Homo sapiens
Source: Enrichr library DisGeNET
Set type: genes associated with a disease
Resource: https://www.disgenet.org

Genes (11):
- ERVW-1 (endogenous retrovirus group W member 1, envelope)
- IL32 (interleukin 32)
- HPD (4-hydroxyphenylpyruvate dioxygenase)
- XPO1 (exportin 1)
- ERVK-20 (endogenous retrovirus group K member 20)
- IFNA1 (interferon alpha 1)
- BCAR3 (BCAR3 adaptor protein, NSP family member)
- IFNA13 (interferon alpha 13)
- VEGFC (vascular endothelial growth factor C)
- SAT1 (spermidine/spermine N1-acetyltransferase 1)
- RTN2 (reticulon 2)
